Organism: Homo sapiens
Source: ChEA3, ARCHS4 co-expression library
Content: the 300 genes whose expression follows the factor's most closely across public RNA-seq samples

Co-expressed genes (300):
ANK2 MAP2 SCN2A PPFIA2 MAPT GRIN2B RBFOX1 TMOD2 SNAP91 GNAO1 KALRN DLG2 PCLO KIF5A UNC13A CDK5R1 NMNAT2 ERC2 NAPB DLGAP1 PTPRD FRRS1L HECW1 STXBP1 SEPTIN3
NBEA ADCY1 DOCK3 CLASP2 NUDT3 KIAA1549L MAP1A KCNA2 NRXN3 RTN1 MPPED1 SCN3B SV2B FUT9 CSRNP3 CREG2 MAGI2 HPCAL4 SV2A PNMA2 B3GAT1 KIF3C PPP2R2C NSG2 NDRG4
RAB3C JPH4 BSN KIF5C SVOP NCAM1 OLFM1 MAP1B PAK3 CAMKV ATP8A2 SULT4A1 RUNDC3A PHF24 CADM2 CAMK2A RAB6B ARNT2 TRIM2 NTRK3 PLCB1 SRCIN1 SLC12A5 ARHGEF9 ATP2B3
CTNNA2 GABBR2 RPH3A FRMPD4 DNM1 UNC80 KCNB1 PPP2R2B CALM1 CNKSR2 CAMK2B SYP GRM5 DNAJC6 STX1B KCNT1 APBA1 GRIA1 ADD2 ATP9A SHC3 LRP1B RUFY3 DCLK1 KCNJ9
PREPL ANKS1B CHD5 ST8SIA3 RIMS1 PIANP RIMS3 KIF1A RIMS2 RBFOX3 ATCAY SCN8A RAB3A RUNX1T1 CLIP3 SCN2B CTNND2 DIRAS2 SLC6A17 PNMA8B IDS CACNA1E GRIN1 AKAP6 AK5
SCAMP5 RGS7BP PEX5L LONRF2 NRXN1 KIAA0408 NRXN2 RAPGEF4 KCNQ2 SLC4A10 MAPK8IP2 XKR4 SYN2 SYN1 CELF4 TPPP TTC3 KIF1B PSD3 PNMA8A GABBR1 NFASC FAIM2 ANKRD36 SYT1
GRIN2A GABRG2 PHYHIP ADGRB3 TMEM59L MTURN PGM2L1 ANK3 ATP1A3 KIDINS220 KCNQ3 PACSIN1 CHL1 PRRT2 SGIP1 PGBD5 SYT11 SCN3A KIAA0513 CAMK2N1 JPH3 CPLX2 DYNC1I1 FAXC TTLL7
AKT3 MAPK10 TMEM151B PTPN5 ARHGAP21 CNTN1 ELMOD1 ADAM22 CAMTA1 CACNG8 SNAP25 GRIK2 BRSK1 CACNG3 CLVS2 TMEM130 MYO5A SLC17A7 NAP1L2 NCS1 STXBP5L TCEAL2 KIF3A NGEF TTBK1
DPYSL2 ATP2B2 CCDC88A APLP1 LRRC7 APC NTM ATRNL1 EPB41L1 NPTXR DOK6 SRRM3 FAM131B DISP2 SPTBN4 CLCN4 CA11 STMN2 CADM3 TAGLN3 CELF5 TRMT9B GABRA4 NCDN PAK5
SH3GL2 ELAVL4 ACSL6 GRIA3 CALN1 IQSEC3 SLC7A14 BRSK2 ZNF483 SLC8A2 PSD DLG4 SYNGR1 GUCY1A2 GNG3 VAMP2 EPHA5 GPR158 NEXMIF KNDC1 ELAVL3 TTC9B TCF4 NALCN MAPK8IP1
ENO2 GPM6A PHACTR3 DLGAP2 GAP43 TUBA1A ZNF365 UNC5A HCN1 KIF21A NYAP1 ZBTB18 CEND1 RASGRF1 BTBD8 NAP1L5 TMEM178B CDKL5 DPP6 MCF2L2 ARHGEF4 RALYL RNF112 LSAMP CACNB4
ABI2 MEF2C CYP46A1 ADCY2 SNPH KSR2 APBB1 GNAL RTN3 NFIB GAS7 SHTN1 TCEAL5 TCEAL6 ADGRB2 SLC4A8 RBFOX2 STMN4 DIRAS1 ADGRL3 UNC13C SNCB SLC24A2 SHISAL1 KCNMA1

Transcription factor: MYT1L (myelin transcription factor 1 like)
